# nerve compression syndrome

Organism: Homo sapiens
Source: DISEASES (Jensen lab), knowledge channel; confidence from 1 to 5

Mechanical compression of nerves or nerve roots from internal or external causes. These may result in a conduction block to nerve impulses (due to MYELIN SHEATH dysfunction) or axonal loss. The nerve and nerve sheath injuries may be caused by ISCHEMIA; INFLAMMATION; or a direct mechanical effect.

Genes annotated directly: confidence 5, MedlinePlus (8):
BGN, COL11A1, COL1A1, COL5A1, GSTM1, IL6R, SH3TC2, TTR

Identifier: DOID:573
Synonyms: entrapment neuropathies; entrapment neuropathy; external nerve compression syndromes; internal nerve compression syndromes; nerve compression syndromes; nerve entrapment
Parent terms: is a syndrome; is a peripheral nervous system disease
Child terms with annotated genes: carpal tunnel syndrome (8)
